Disease: Childhood Nodular Lymphocyte Predominant Hodgkin Lymphoma
Species: Homo sapiens
Database: DisGeNET, all sources
UMLS: C1332985
Class: Neoplastic Process

Score below 0.1, mostly text-mined (17):
BCL6, TNFRSF8, CCND1, DUSP2, GATA3, IGH, JCHAIN, JUNB, BORCS8-MEF2B, MYC, NOS1, NOS2, NPAT, SGK1, CFLAR, AICDA, MEF2B
